Organism: Homo sapiens
Source: Harmonizome dataset Reactome Pathways 2014
Set type: pathway

Genes (202):
TAF12 POLR3K TFAM TAF1B GTF2H1 CBX3 NFIC CHD3 POLR1D H2BC12L CHD4 TFB2M POLRMT H3C15 CCNT1 POLR2C SSB H2BC11 CDC40 TAF4B GTF2A1 H2AC20 ELL UPF3B POLR2A
CSTF3 SNRPD3 NCBP2 H3-3A POLR3F MBD3 SNRPG CDK9 SNRPF SUPT5H SRSF6 POLR2J H2AC4 H2BC12 HDAC1 SUPT16H PABPN1 GTF3C1 TTF1 H2AZ1 MTA2 MAGOH NUDT21 DHX38 MTA3
SRRM1 CTDP1 POLR2D CPSF7 BDP1 GTF3C3 CSTF1 NELFE ZNF473 GTF2H2 CPSF1 H2BC15 SSRP1 GTF3C4 H2AC6 EHMT2 ZNF143 H2BC13 H2BC1 MTA1 PCF11 H2BC3 RNMT U2AF2 NELFA
KAT2A POLR2K SNRPE SNAPC5 TBP PAPOLA POLR3A SRSF3 H2BC9 TAF10 POLR1G GATAD2A TAF1C SUPT4H1 POLR3E SNAPC1 H2AC18 H2BC21 GTF2H4 SRSF2 H2AX RBBP7 POLR1H HDAC2 CSTF2
SNAPC3 GTF2A2 POLR3B LSM11 POLR1F ELOC POLR3GL U2AF1 TAF4 BRF1 TAF5 NCBP1 ERCC3 H3C1 POLR3H SRSF5 SNAPC2 TCEA1 TAF1D TAF3 TAF9 SNRPB CDK7 ERCC6 POLR2E
GTF2H3 POLR3D H2BC4 POLR1E GATAD2B POLR2L CAVIN1 GTF2B RRN3 MAPK3 GTF2E1 CPSF2 ELOA NFIX NELFB MBD2 TAF2 GTF3C5 TAF9B SRSF11 POLR3C CPSF3 TAF1L POLR1C MTERF1
GTF3C2 H2AC14 H2AC7 POU2F1 TAF6 NELFCD RNGTT UBTF GTF2E2 GTF3A RBM8A POLR2F ERCC2 SNAPC4 POLR1B CRCP RBBP4 BRF2 CCNH GTF2F1 SRSF4 NFIA MNAT1 TAF13 H2BC5
H2BC17 H2BC26 POLR1A SRSF1 POLR2B SRSF9 KAT2B POLR3G SRSF7 CLP1 TAF11 H2BC14 POLR2G TAF1A ELOB RNPS1 H2AB1 POLR2H GTF2F2 CCNT2 LSM10 POLR2I TAF1 H4C1 ALYREF
SLBP NFIB

Gene set: Transcription
The cellular synthesis of RNA on a template of DNA. (Gene Ontology, GO_0006351)
